Organism: Macaca mulatta
Source: Gene Ontology annotations
Aspect: molecular function
Evidence codes: IBA biological aspect of ancestor; IEA electronic annotation

Genes annotated directly (1):
- AGTR1: enables, IBA; IEA

GO term: angiotensin type I receptor activity
An angiotensin receptor activity that acts via Gq-mediated activation of phospholipase C followed by phosphoinositide hydrolysis and Ca2+ signaling, and may act via additional signaling mechanisms.
Identifier: GO:0001596
Synonyms: PLC-activating angiotensin receptor activity
Parent terms: is a angiotensin receptor activity
